Cell type: Mesangial cells
Species: Mus musculus
Database: PanglaoDB
Organ: Kidney
Germ layer: Mesoderm

Canonical markers (33):
- Pawr (pro-apoptotic WT1 regulator)
- Pdgfrb (platelet derived growth factor receptor, beta polypeptide)
- Pde3a (phosphodiesterase 3A, cGMP inhibited)
- Tek (TEK receptor tyrosine kinase)
- Tns1 (tensin 1)
- Sncg (synuclein, gamma)
- Ptn (pleiotrophin)
- Acta2 (actin alpha 2, smooth muscle, aorta)
- Myl9 (myosin, light polypeptide 9, regulatory)
- Tbx18 (T-box18)
- Ccr7 (C-C motif chemokine receptor 7)
- Arid5b (AT-rich interaction domain 5B)
- Map3k20 (mitogen-activated protein kinase kinase kinase 20)
- Tpm2 (tropomyosin 2, beta)
- Rasd1 (RAS, dexamethasone-induced 1)
- Sh3bgrl (SH3-binding domain glutamic acid-rich protein like)
- Actn1 (actinin, alpha 1)
- Rock1 (Rho-associated coiled-coil containing protein kinase 1)
- Thy1 (thymus cell antigen 1, theta)
- Itga8 (integrin alpha 8)
- Mef2c (myocyte enhancer factor 2C)
- Angpt2 (angiopoietin 2)
- Akap12 (A kinase anchor protein 12)
- Filip1l (filamin A interacting protein 1-like)
- Cald1 (caldesmon 1)
- Gata3 (GATA binding protein 3)
- Smarca5 (SNF2 related chromatin remodeling ATPase 5)
- Flna (filamin, alpha)
- Hopx (HOP homeobox)
- Fn1 (fibronectin 1)
- Cstb (cystatin B)
- Serpine2 (serine (or cysteine) peptidase inhibitor, clade E, member 2)
- Nr4a2 (nuclear receptor subfamily 4, group A, member 2)

Other markers (24):
Adamtsl4, Amotl2, Ccn2, Dyrk1a, Ecm1, Emilin1, Fgf1, Lats2, Lef1, Lrp5, Mib1, Mrc1, Ncoa2, Noct, Nostrin, Ogt, Pdgfb, Per3, Pla2r1, Plau, Pml, Sfrp2, Trip4, Yap1
